Organism: Homo sapiens
Source: Enrichr library PFOCR Pathways 2023
Set type: genes read from a pathway figure of a published paper
Resource: https://pfocr.wikipathways.org/

Genes (16):
NTN1, CD40, PTEN, IRF4, PAX5, CD52, CD7, BACH2, CTLA4, CDK5, CD33, B2M, LAG3, ADAM17, PRDM1, CCR5

Gene set: PMC7553077 F2
Study: PMC7553077
